AV node cell to bundle of His cell communication
Homo sapiens, miEAA, miRPathDB GO Biological process mature

microRNAs (2):
- hsa-miR-208a-3p
- hsa-miR-208b-3p
